# Non-obstructive azoospermia

Organism: Homo sapiens
Source: Enrichr library DisGeNET
Set type: genes associated with a disease
Resource: https://www.disgenet.org

Genes (88):
PRMT6, MIR188, DAZ3, SYCP3, NR5A1, USP26, KLHL10, TACR3, SLC52A2, SPRY4, RBMY1A1, H1-4, ZMYND15, F2R, TDRD9, MSH5, HLA-DRB1, SYCE1, TGM4, NR1I2, DAZL, DDX4, MIR19B1, NANOS1, TSPY1,
SIRPA, CFTR, GNRHR, DDX25, AZF1, KITLG, FGF17, TSC22D3, USP9Y, GNAO1, MTHFR, DAZ1, MLH1, PWAR1, MEIOB, PRM2, SHOX, TEX11, FGFR1, SIRPG, NPAS2, PROK2, BOLL, FKBPL, HLA-DRA,
DAZ2, CCNA1, BRD2, ANOS1, PROKR2, WDR11, DDX3Y, GNRH1, AR, BCL2, NSMF, SOHLH1, WT1, DAZ4, DUSP6, FKBP6, PRM1, SOX5, TAF4B, CHD2, ENTPD6, RBM45, HS6ST1, RBMY1D, KISS1R,
GAPDH, ART3, FGF8, PEX10, MIR7-1, CHD7, TAC3, HLA-DPB1, IL1A, SPATA25, SEMG1, KISS1, IL1B
